Organism: Bos taurus
Source: Gene Ontology annotations
Aspect: biological process
Evidence codes: IEA electronic annotation

Genes annotated directly (2):
- GGPS1 (geranylgeranyl diphosphate synthase 1): involved in, IEA
- FDPS (farnesyl diphosphate synthase): involved in, IEA

GO term: geranyl diphosphate biosynthetic process
The chemical reactions and pathways resulting in the formation of geranyl diphosphate.
Identifier: GO:0033384
Synonyms: geranyl diphosphate anabolism; geranyl diphosphate biosynthesis; geranyl diphosphate formation; geranyl diphosphate synthesis; geranyldiphosphate biosynthetic process
Parent terms: is a phospholipid biosynthetic process; is a terpenoid biosynthetic process; is a geranyl diphosphate metabolic process
